# znf382

Organism: Homo sapiens
Source: Harmonizome dataset GeneRIF Biological Term Annotations
Set type: biological term
Association: gene-biological term associations from literature-supported statements describing functions of genes
Measurement: association by literature curation

zinc finger protein 382. This gene encodes a KRAB domain zinc finger transcription factor (KZNF). KZNFs play critical roles in the regulation of many cellular processes including differentiation, proliferation and apoptosis. The encoded protein inhibits activating protein 1 (AP-1) and nuclear factor kappa-B (NF-kB) signaling and may function as a tumor suppressor in multiple carcinomas. This gene is found in a cluster with other zinc finger protein genes on the long arm of chromosome 19, and alternatively spliced transcript variants encoding multiple isoforms have been observed for this gene. [provided by RefSeq, Feb 2012] (NCBI Entrez Gene Database, 84911)

Genes (4):
- MAGEA3 (MAGE family member A3)
- ZNF382 (zinc finger protein 382)
- TRIM28 (tripartite motif containing 28)
- MAGEC2 (MAGE family member C2)
